Organism: Homo sapiens
Source: Enrichr library PFOCR Pathways 2023
Set type: genes read from a pathway figure of a published paper
Resource: https://pfocr.wikipathways.org/

Genes (11):
- FH (fumarate hydratase)
- FLNB (filamin B)
- GAPDH (glyceraldehyde-3-phosphate dehydrogenase)
- GAPDH-PS15
- GPI (glucose-6-phosphate isomerase)
- OGDH (oxoglutarate dehydrogenase)
- PC (pyruvate carboxylase)
- PCX
- PGK1 (phosphoglycerate kinase 1)
- PGM1 (phosphoglucomutase 1)
- PIGQ (phosphatidylinositol glycan anchor biosynthesis class Q)

Set: PMC5854367 F1
Study: PMC5854367
